# retinoblastoma

Organism: Homo sapiens
Source: Rat Genome Database disease ontology annotations
Evidence codes: EXP inferred from experiment; IAGP association of genotype and phenotype; IDA direct assay; IEP expression pattern; IMP mutant phenotype; ISO sequence orthology

A retinal cell cancer and malignant neoplasm of retina and neuroblastoma and neuroendocrine tumors that derives from the tissues of the retina.

Genes annotated directly (17):
- SERPINF1 (serpin family F member 1): treatment, IDA PMID:19832843
- PTCH1 (patched 1): IAGP from ClinVar PMID:24728327; IAGP from ClinVar PMID:25741868
- MIR182 (microRNA 182): ISO PMID:30320366 | treatment, ISO PMID:30320366
- FANCM (FA complementation group M): IAGP from ClinVar PMID:25741868
- IFNB1 (interferon beta 1): ameliorates, IMP PMID:19306089
- KDM1B (lysine demethylase 1B): IEP PMID:16180235
- NF1 (neurofibromin 1): IAGP from ClinVar PMID:25741868
- MAX (MYC associated transcriptional regulator X): IAGP from ClinVar PMID:25741868
- CADM2 (cell adhesion molecule 2): IEP PMID:30320366
- MTR (5-methyltetrahydrofolate-homocysteine methyltransferase): susceptibility, IAGP PMID:20310006
- PALB2 (partner and localizer of BRCA2): IAGP from ClinVar PMID:23555315
- MGMT (O-6-methylguanine-DNA methyltransferase): disease progression, IAGP PMID:15799820
- RB1 (RB transcriptional corepressor 1): EXP from CTD; IAGP from ClinVar; IAGP from OMIM; 65 more
- SNCG (synuclein gamma): IEP PMID:18728752
- DICER1 (dicer 1, ribonuclease III): exacerbates, ISO PMID:20019750
- CDKN2A (cyclin dependent kinase inhibitor 2A): IAGP from ClinVar PMID:25741868
- FAS (Fas cell surface death receptor): severity, IEP PMID:14533029

Identifier: DOID:768
Synonyms: eye cancer, retinoblastoma; neuroblastoma of retina; RB; RB1; RB - retinoblastoma; Retinal Glioblastoma
Parent terms: is a astroblastoma; is a retinal cell cancer
Child terms with annotated genes: familial retinoblastoma (1); bilateral retinoblastoma (1); unilateral retinoblastoma (1)
